Organism: Homo sapiens
Source: Orphanet rare diseases and associated genes

Associated genes (1):
- PNP: disease-causing germline mutation(s) (loss of function), PMID:11453975

Disease: Purine nucleoside phosphorylase deficiency
A rare immune disease characterized by progressive immunodeficiency leading to recurrent and opportunistic infections, autoimmunity and malignancy as well as neurologic manifestations.
Identifier: ORPHA:760
Parent terms: is a Disorder of purine metabolism; is a Rare syndromic intellectual disability without multiple congenital anomalies/dysmorphic syndrome; is a Non-severe combined immunodeficiency
